Organism: Homo sapiens
Source: ChEA3 tissue library, osteoblast
Content: genes co-expressed with the factor in samples of this tissue

Co-expressed genes (300):
HOXB8, HOXB5, WT1, RP1-302G2.5, NGFR, OR2W3, MYL1, MYL2, TAC3, F13A1, VGLL2, MEPE, SHD, IRS4, MYOD1, POU4F1, CYP4F32P, GAGE12C, GAGE12D, RP11-408E5.4, RPL7P3, UNCX, LA16C-349E11.1, MAGEB2, PPP1R26P3,
RP1-66C13.4, TRIM51BP, AC006548.26, AC073464.11, AP000362.1, CASP1P1, CH17-60O17.1, CH17-60O17.4, CTD-2272G21.1, CTD-2526L21.2, CTD-2587H24.4, CTD-2651B20.2, DUX4L10, DUX4L11, DUX4L14, DUX4L15, ENSAP3, FAM8A3P, FGFR1OP2P1, GKN3P, HBZ, HMGB1P29, IGHV3-42, IGHV3-79, IGLV3-29,
IGLV7-46, KRTAP8-2P, MGAT2P1, MRPL50P1, MTCO2P4, MYCLP2, NCOR1P3, OR8S21P, PPP1R2P5, RP11-1149M3.2, RP11-130N24.2, RP11-16F15.4, RP11-179A10.3, RP11-197B12.1, RP11-294C11.11, RP11-294C11.3, RP11-300I6.5, RP11-366M4.14, RP11-432M8.19, RP11-544M22.3, RP11-636N17.1, RP11-983G14.2, RP4-607J2.1, RPP40P2, SSR1P2,
TRBV12-2, TRIM43CP, UGT1A5, USP17L12, USP17L21, VDAC1P12, VN1R91P, GATA5, MYF5, OR10R3P, RP6-24A23.6, PAX7, KCNH2, TNNI1, GPR179, RAPSN, L1CAM, ELAVL2, RP11-320N7.1, C6orf15, CHRND, AC006022.4, AF238380.8, FAM166AP1, FGF4,
FIGLA, IL6RP1, MS4A13, OR7E83P, RP11-230C9.1, RP5-1100H13.3, RP5-831C21.1, SPIC, TRIM49D1, YY1P1, MYMK, ACTC1, NCAPGP2, XAGE1A, MYH7, ASB5, LBX1, BECN2, GABRA3, MSTN, WNT3A, UTF1, SBK2, ADGRA1, NPY5R,
CDH15, BPIFA1, HOXB9, SMYD1, AVPR2, ALPK3, NKX2-1, BEND4, MNX1, PRAME, MYOG, MYBPC1, CIR1P2, DUSP9, FNDC5, CAMKV, CHRNA1, PAGE2, HOXB3, NOP56P2, PRRT4, SOX8, KCNQ2, UTS2R, FLT4,
MAGEB6, NKX2-4, CDX2, EPHA7, SFRP5, MYL11, LHX6, FOXD3, KLHL41, TNNT2, SOX21, SGCA, MMP9, CKM, CAV3, MYO18B, ACTA1, RP11-775A1.2, HS3ST5, CT45A10, RP11-723C11.2, DUSP13B, GZMB, SAGE1, KLK8,
PRR35, XIRP2, NRAP, FITM1, TNFRSF13C, NNAT, MB, SP9, TNNC1, DUX4L13, GH2, IGHVII-65-1, CBFA2T3, HMX1, ARPP21, IGFBPL1, MAPK15, NES, TCF15, MYBPH, AMH, GALNT13, MGAT5B, JPH1, GATA4,
MAGEA2, KLHL40, PITX3, MAGEA1, CHRNG, FGFR4, RASGRF1, PAGE5, MYO3A, ACTB, TP73, NKX3-2, TRIM58, HOOK1, FXYD6, ELMOD1, GATM, MYF6, OLIG2, FAM163B, TRGV2, VASH2, MUSK, ARHGAP4, PRF1,
MEGF10, RBFOX1, AC079987.2, RP13-26D14.2, RP11-551L14.8, BMP7, CHRNA4, EN2, MAGEA4, HOXB4, MPO, DOK7, LRRC17, LAD1, TNNT3, GABRQ, CHRNB1, MYCL, RP1-85D24.1, SFTA3, ILF3, MATK, LYPD6, LTK, OR2T8,
NKAIN4, MEIOB, KCNJ4, QRFPR, HAND1, COX6A2, FOLR1, PRDM13, LHX1, DLL1, LIN28B, VAMP8, SMPX, TBX20, TIE1, GBX1, NKX1-2, HOXB7, TMEM229A, ARHGAP40, WNK2, IGKV1OR-2, VSIG2, FRMPD1, CA2,
GPC2, NUP210P1, RP11-169D4.4, RPL23AP28, CRPP1, RP11-641A6.8, CTD-2318O12.1, BHLHE23, CARD18, GRPEL2P3, IGHV7-81, IGLC3, OR2AT2P, OR7E163P, RP11-273P3.1, RP11-63E5.1, NCAM1, SCGB1C1, TRDV2, ST8SIA4, PIK3AP1, HBB, TRIM55, ACTN2, RP11-415I12.2

Transcription factor: HOXB6 (homeobox B6)
